GO term: signaling adaptor activity
Species: Xenopus tropicalis
Database: Gene Ontology annotations
Description: The binding activity of a molecule that brings together two or more molecules in a signaling pathway, permitting those molecules to function in a coordinated way. Adaptor molecules themselves do not have catalytic activity.
Identifier: GO:0035591
Synonyms: signaling protein recruiting activity; signalling adaptor activity
Parent terms: is a protein-macromolecule adaptor activity
Child terms with annotated genes: MAP kinase scaffold activity (7); signaling receptor complex adaptor activity (27)
Aspect: molecular function
Evidence codes: IBA biological aspect of ancestor; IEA electronic annotation; ISS sequence or structural similarity

Genes annotated directly (2):
- gpr161 (G protein-coupled receptor 161): enables, ISS
- stap1 (signal transducing adaptor family member 1): enables, IEA; IBA

Genes annotated directly: enables, IEA (7):
- LOC100498409
- mavs (mitochondrial antiviral signaling protein)
- sarm1 (sterile alpha and TIR motif containing 1)
- sh2b1 (SH2B adaptor protein 1)
- sh2b2 (SH2B adaptor protein 2)
- sh2b3 (SH2B adaptor protein 3)
- stap2 (signal transducing adaptor family member 2)

Genes annotated directly: enables, IBA (29):
crkl, abi2, crk, dok6, card9, gab3, LOC101730410, dok1, abi1, dok5, LOC101733659, traf6, card14, traf4, sema4g, socs6, nck2, card11, dok4, gab1, abi3, traf1, hax1, traf3, socs7,
traf5, traf2, wdr59, nck1

Further genes annotated to more specific terms (27):
- gnb3 (guanine nucleotide binding protein (G protein), beta polypeptide 3)
- irs2 (insulin receptor substrate 2)
- gnb5 (guanine nucleotide binding protein (G protein), beta 5)
- irs1 (insulin receptor substrate 1)
- shank3 (SH3 and multiple ankyrin repeat domains 3)
- frs3 (fibroblast growth factor receptor substrate 3)
- magi2 (membrane associated guanylate kinase, WW and PDZ domain containing 2)
- shank2 (SH3 and multiple ankyrin repeat domains 2)
- gab2 (GRB2 associated binding protein 2)
- grb10 (growth factor receptor bound protein 10)
- sh3rf1 (SH3 domain containing ring finger 1)
- gnb1 (guanine nucleotide binding protein (G protein), beta polypeptide 1)
- irs4 (insulin receptor substrate 4)
- frs2 (fibroblast growth factor receptor substrate 2)
- sorbs1 (sorbin and SH3 domain containing 1)
- shank1 (SH3 and multiple ankyrin repeat domains 1)
- LOC100493724 (C-Jun-amino-terminal kinase-interacting protein 4)
- akap13 (A-kinase anchoring protein 13)
- LOC549936 (fibroblast growth factor receptor substrate 2)
- tradd (TNFRSF1A-associated via death domain)
- spag9 (sperm associated antigen 9)
- mapk8ip1 (mitogen-activated protein kinase 8 interacting protein 1)
- gnb4 (guanine nucleotide binding protein (G protein), beta polypeptide 4)
- poc1b (POC1 centriolar protein B)
- spata2 (spermatogenesis associated 2)
- mapk8ip3 (mitogen-activated protein kinase 8 interacting protein 3)
- mapk8ip2 (mitogen-activated protein kinase 8 interacting protein 2)
